Organism: Homo sapiens
Source: ChEA3 tissue library, other lower GI
Content: genes co-expressed with the factor in samples of this tissue

Co-expressed genes (300):
EEF1A1P31, RP13-228J13.6, RP11-673E1.3, THAP5P1, NDUFB4P8, RPL21P103, POM121L10P, RPL7P56, COX6B1P4, AL590762.11, AC003002.4, RP11-449H3.1, RP11-384B12.3, SLC25A14P1, BP-2171C21.4, SRD5A1P1, HMGB1P27, EFCAB8, NPM1P21, CHST8, RP11-173A6.2, NOP56P3, SYT3, HTR1E, RPL35P8,
RAB39B, RPL23AP49, EIF4BP6, RPL15P20, STEAP1B, RP11-382N13.1, CTC-232H10.1, RP11-497H16.8, PIN4P1, SYCP2L, PURG, AC007790.4, KCNC1, MYLK2, RP11-313M3.1, AC090958.1, RGS17P1, SUCLG2P4, ZKSCAN4, DDX11L9, CLEC4C, KCNV2, BMP7, RP11-52B19.1, MTND4P26,
GS1-124K5.10, NDUFB4P11, SULT1C4, CCDC158, TNFRSF4, WNT6, P2RY14, CBX1, RP11-820K3.2, GFRA2, RP11-480N24.4, SP9, CDIPTOSP, HMGB1P1, ENOX1, DIRAS1, SUB1P1, ANKRD29, RP11-142L4.2, VWC2, GLRB, RP11-746P2.3, KLF2P1, RBMS2P1, PGRMC1,
DIO2, UBE2U, PCDHA13, SNRPGP10, CENPH, Z95704.3, CTC-338M12.13, ROBO3, ASNSP3, AC107983.4, CTD-2514C3.1, SEZ6, USP44, RP11-3B12.4, CTD-2510F5.6, BORA, AC007204.3, EFCC1, FBXL21P, SFRP4, RP11-161H23.10, FYTTD1P1, SYCP2, PRTFDC1, SNAI1,
CHN1, RSPH6A, RPS15AP6, RPL21P38, PRDM6, SOCS1, CDCA7, FMO8P, ZNF849P, BNIP3P19, DPY19L1, CMB9-14B22.1, EDNRA, LYPD4, RP11-20O24.1, DUS4L, PPP2R2C, CCNA2, TMA16P1, ADAMTS20, TPRKB, SLC9A5, DLL3, LRFN1, PLA2G5,
RP11-793H4.1, CTD-3199J23.6, RP11-302B13.1, CTB-70D19.1, NUF2, RP11-576N17.4, CRISPLD1, MSANTD3-TMEFF1, AMIGO3, USP13, MRS2, PGR, RPS18P13, ZNF565, NUDT10, SASS6, RTN4RL2, NAP1L1, AC005357.1, RAD51AP1, HNRNPA0, ZNF786, CBLN4, EDAR, MTPN,
KRABD1, NEFM, ST8SIA6, ASPRV1, VN1R87P, MMP16, MKI67P1, CATSPERT, PCDHB5, LAMP5, HMGB1, EPHX4, CTD-2367A17.1, CENPK, RP1-177A13.1, AC016561.1, RP11-810K23.6, DPP6, KRTAP9-6, CTD-2299I21.1, TTK, HMGN1P13, CLCN4, ZFP69B, PBK,
RPSAP34, SKA3, TCAF1, TPM3P6, RP11-927P21.9, ATXN7L2, RP11-810K23.9, RP11-51F16.8, CDC25C, KIF11, TOMM20P3, GSTA10P, CT55, UBE2FP3, DASS-161H22.6, RP11-717A5.1, TRAPPC13P1, RP11-420K14.3, SULT6B1, RLN2, KCNIP1, RPL7P4, AC110615.1, DNAJB7, RPL21P116,
CETN4P, DDX43, MMP11, SNRPFP4, AC079753.5, RP11-227G15.6, FCF1P10, DPPA3P3, SMC4, C18orf54, RP11-57C19.2, NHS, GPX5, DNAJC10, ARL15, KIF14, VN1R93P, ZPBP, TMEFF1, ZNF781, RP11-386M24.1, RP11-345K9.3, RP6-14C6.3, HCN1, ANP32E,
GAPDHP63, BRMS1L, RP11-342F21.1, MCIDAS, SLC2A11, SOX8, DUTP4, MTND3P17, CTD-2369P2.10, DLGAP5, CDH10, RP11-478C6.6, EEF1GP6, HMGN1P19, ST6GAL2, RP11-50B3.1, DDX6P2, RFXAP, RP11-1217F2.20, EPHA5, RP11-566F5.1, AC073135.7, SEPTIN14P13, SEPTIN14P3, SEPT14P9,
TSKS, GASK1B, TTC3P1, NPM1P9, ZNF648, CKAP2, CAP2, CCNE1, RP11-478C6.5, DCPH1, RANP4, SPSB4, HMGN2P38, SLBP, AC009518.3, AC024162.2, CTD-2410N18.5, ZNF239, DEK, RP11-216F5.1, TMSB15B, PLAAT5, SUMO1, TNFRSF18, SKA2,
CNTNAP3P1, SIKE1, OR56A3, MTND5P30, AP001258.5, ZXDA, LSAMP, AC009541.1, OR5AK4P, CD40, SMIM10L1, RP11-173M1.5, CYCSP34, CCNE2, RP11-666A8.11, ZNF367, BNIP3P18, TSPYL3, FBXO5, RP1-125I3.4, AC073415.2, MTCO3P17, CDK1, UHRF1, ZNF876P

Transcription factor: DRGX (dorsal root ganglia homeobox)
